# regulation of extent of cell growth

Organism: Schizosaccharomyces pombe
Source: Gene Ontology annotations
Aspect: biological process
Evidence codes: IDA direct assay

Any process that modulates the extent of cell growth.

Genes annotated directly (1):
- cdr2 (serine/threonine protein kinase Cdr2): involved in, IDA (happens during mitotic G2 phase) PMID:30639107

Identifier: GO:0061387
Parent terms: is a regulation of cell growth; part of regulation of cell size
